Organism: Xenopus laevis
Source: Gene Ontology annotations
Aspect: biological process
Evidence codes: IEA electronic annotation; ISS sequence or structural similarity

Genes annotated directly (3):
- phactr4.S (phosphatase and actin regulator 4 S homeolog): acts upstream of or within, ISS; IEA
- gdnf.L (glial cell derived neurotrophic factor L homeolog): acts upstream of or within, ISS
- phactr4.L (phosphatase and actin regulator 4 L homeolog): acts upstream of or within, ISS; IEA

Genes annotated directly: acts upstream of or within, IEA (6):
ednra.L, ednra.S, ednrb.L, ednrb.S, ednrb2.L, ednrb2.S

GO term: enteric nervous system development
The process whose specific outcome is the progression of the enteric nervous system over time, from its formation to the mature structure. The enteric nervous system is composed of two ganglionated neural plexuses in the gut wall which form one of the three major divisions of the autonomic nervous system. The enteric nervous system innervates the gastrointestinal tract, the pancreas, and the gallbladder. It contains sensory neurons, interneurons, and motor neurons. Thus the circuitry can autonomously sense the tension and the chemical environment in the gut and regulate blood vessel tone, motility, secretions, and fluid transport. The system is itself governed by the central nervous system and receives both parasympathetic and sympathetic innervation.
Identifier: GO:0048484
Parent terms: is a system development; is a animal gross anatomical part developmental process; part of autonomic nervous system development
